# positive regulation of protein catabolic process

Organism: Homo sapiens
Source: Harmonizome dataset GO Biological Process Annotations 2025
Set type: biological process
Association: gene-biological process associations from curated gene annotations
Measurement: association by literature curation

Any process that activates or increases the frequency, rate or extent of the chemical reactions and pathways resulting in the breakdown of a protein by the destruction of the native, active configuration, with or without the hydrolysis of peptide bonds. (Gene Ontology, GO_0045732)

Genes (100):
PPP2R3A, VCP, DAB2IP, GSK3B, CSNK2A2, VGLL4, RBX1, SEC22B, FURIN, ECSCR, CREBRF, TNFRSF1B, OAZ3, NSF, PLK3, TMTC3, BARD1, NRDC, IDE, VPS28, IL1B, TIPARP, VPS35, RDX, EGLN2,
PRKN, PSMC3, TRIM32, PSMC5, FMR1, CSNK2A3, TNF, APOE, ADAM8, MSN, RHBDD1, ASB11, FAF1, NEDD4, ADRA2A, GSK3A, ASB5, CD81, NEURL3, RNF41, GPLD1, PLK2, DDRGK1, AXIN1, TREM2,
CDKN1B, DAOA, SNF8, PCSK9, SH3D19, RNF128, C4BPB, CPAMD8, OSBPL7, ADAM9, DTL, TNFSF12, PSMC6, ATG7, NKD1, EZR, ZNF268, PACSIN3, PRICKLE1, ASB9, HSP90AA1, RAB7A, GPC3, APP, SNX33,
PSMC2, SNX9, NUPR1, FOXO1, FBXW7, VPS11, PROC, ABCA2, NDUFA13, AMER1, TNFAIP3, UBXN2A, KCNE2, C4BPA, DDB1, DCAF1, BAG2, STX5, DACT1, OAZ2, IFNG, WNT5A, CUL4A, SORL1, OAZ1

Link: http://amigo.geneontology.org/amigo/term/GO:0045732
